roof plate midbrain region
Danio rerio, ZFIN single-gene phenotypes, by affected structure or process

Roof plate that is part of the midbrain.

Identifier: ZFA:0000355
Parent terms: is a anatomical entity; is a portion of tissue; part of roof plate
Aspect: zebrafish anatomy

Genes whose perturbation gives this phenotype (1):
- fgf22 (fibroblast growth factor 22): (increased width) WT + MO1-fgf22 ZDB-PUB-130710-39
